Transcription factor: ZNF292 (zinc finger protein 292)
Species: Homo sapiens
Database: ChEA3, GTEx co-expression library
Content: the 300 genes whose expression follows the factor's most closely across GTEx samples

Co-expressed genes (300):
CTDSPL2, UBR5, PRRC2C, ATAD5, UBXN7, NPAT, BTAF1, NEMP1, ZCCHC7, NUP205, LY75, U2SURP, ZBTB1, USP48, PHIP, SART3, ALG10B, ZNF318, SINHCAF, IKZF2, CD70, BIRC6, ZGRF1, GCSAM, EED,
ZNF12, TNFRSF13B, CD80, PHC3, WNT10A, PMAIP1, IRF4, MIR3142HG, ZNF654, PRPF40A, RAD54B, SLX4IP, ZNF525, DHX15, SLAMF1, ZC3HAV1L, IKZF3, ZBTB25, UHRF2, TEC, MIR155HG, NIPBL, RAD18, BTLA, ZNF207,
CLEC17A, CEP44, BRWD3, TRAF1, ZNF224, MCOLN2, RNMT, PAX5, MRE11, CEPT1, SUZ12, HNRNPD, TENT2, CLEC2D, PLEKHG7, CLECL1, BCLAF1, ZNF26, ZSCAN12, ZNF724, EBI3, WDFY1, SLAMF7, MED23, POU2AF1,
LNPEP, PIK3CD-AS2, EDEM1, XRN1, RBM26, RUMY4, IFIH1, ZNF878, P2RY10, TASOR, TLK1, INTS2, ANKRD36B, BPTF, IQCB1, BRCA2, CD226, CAND1, SASS6, ZMYM6, MALT1, RAD50, LRRK1, ATAD2B, RAB3GAP2,
CD48, THOC2, PPIG, CEP57, TTF2, RIC1, SMARCAD1, NCOA3, BOD1L1, ZNF850, CDK12, CD40, ADNP, RUMY2, WRN, LINC01749, GPR15, CPSF6, XXYLT1-AS2, LINC00996, SPICE1, ANAPC1, SCAF11, RBAK, WDR75,
PI4K2B, E2F5, AICDA, TEX9, TRPM7, ANKRD33B, SLC60A2, CDC23, TAF1, LINC00158, MIS18BP1, IL23R, LINC02539, APELA, TNFSF11, TAS2R31, LINC01694, ZNF852, ATM, EDRF1-AS1, DCAF17, NFAT5, ALG10, CENPC, ZNF550,
LTA, IFNA2, ITGA4, NUP160, GLYATL1B, TOPBP1, LINC01056, TCERG1, FCER2, TMPO, KMT2E, MASTL, FUBP1, DENND4C, CLNK, MYSM1, LINC01307, RUMY1, BORA, STAT1, CDK6, NUP153, TNFSF9, PHF3, TMEM161B,
TAS2R5, BFSP2, MTF2, MIR210, OAS2, PPP4R3A, TNFRSF13C, VPS13C, WDR11, SLC16A1-AS1, NONO, NOL8, TLR7, BIRC3, PRP4K, BDP1, ZNF136, NEUROG2, GPATCH2L, RBM12B, ZNF736, STAP1, MCM2, ZNF625, FANCB,
MFN1, WDFY4, HELLS, DIS3, LGALS14, TIFA, NKAPP1, TLR10, RBM25, GUSBP2, POLH, NSD3, DCAF16, PROX2, RFC5, HESX1, IL21R, SUPT16H, EIF2S3, ZNF66, PMS2P3, B3GNT2, ZNF816, PIF1, VPS13B,
MON2, NAT10, STX18-AS1, RLF, LATS1, KHDRBS1, CCAR1, DENND4A, PRPF39, SPN, POT1, AASDH, SCARNA9, PAN3, WDR76, ZNF791, SETD5, DDB2, OCLM, EIF2AK2, ADAR, CSTF3-DT, MOB1A, ATP7A, HAUS3,
TIAL1, KNTC1, GPR174, CEP152, NFKBIE, TNF, DDX55, SETD2, UBA6, KDM2B, ZUP1, FAM111A-DT, H4C16, PDK1, BLNK, LRBA, CNOT9, PMS2CL, PLEKHA8, C5orf34, AFTPH, NIN, HIVEP1, LINC01058, ZNF417,
MIR34AHG, LINC00630, IFI44L, ZNF107, RRM2, SNRNP200, ANKHD1, CREB1, FLVCR1, HLA-DQA1, AP1S3, E2F7, ZNF699, WDHD1, LINC01572, TRRAP, TAF2, ZC3H11A, KMT2A, RNF19A, SRRM1, SHPRH, ADAT2, RFC3, CDK13
